# bBAF complex

Organism: Mus musculus
Source: Gene Ontology annotations
Aspect: cellular component
Evidence codes: NAS non-traceable author statement

A brain-specific SWI/SNF-type complex that contains eight or nine proteins, including both conserved (core) and nonconserved components; contains the ATPase product of either the SMARCA4/BAF190A/BRG1 gene, the mammalian ortholog of the yeast SNF2 gene, or the SMARCA2/BAF190B/BRM gene, the mammalian ortholog of the Drosophila brm (brahma) gene, or an ortholog of either of these genes. Compared to the neuron-specific nBAF complex (GO:0071565) it does not contain DPF1, DPF3 or SMARCC1 or their orthologs. May contain PB1/BAF180.

Genes annotated directly (9):
- Smarca2 (SWI/SNF related BAF chromatin remodeling complex subunit ATPase 2): part of, NAS PMID:12368262
- Actb (actin, beta): part of, NAS PMID:12368262
- Arid1a (AT-rich interaction domain 1A): part of, NAS PMID:12368262
- Smarcb1 (SWI/SNF related BAF chromatin remodeling complex subunit B1): part of, NAS PMID:12368262
- Smarca4 (SWI/SNF related, matrix associated, actin dependent regulator of chromatin, subfamily a, member 4): part of, NAS PMID:12368262
- Smarce1 (SWI/SNF related BAF chromatin remodeling complex subunit E1): part of, NAS PMID:12368262
- Actl6b (actin-like 6B): part of, NAS PMID:12368262
- Smarcd2 (SWI/SNF related BAF chromatin remodeling complex subunit D2): part of, NAS PMID:12368262
- Smarcc2 (SWI/SNF related BAF chromatin remodeling complex subunit C2): part of, NAS PMID:12368262

Identifier: GO:0140092
Synonyms: brain-specific BAF complex; brain-specific SWI/SNF complex
Parent terms: is a SWI/SNF superfamily-type complex
